# Impaired Long-Term Object Recognition Memory MP:0014367

Organism: Mus musculus
Source: Enrichr library MGI Mammalian Phenotype Level 4 2024
Set type: genes associated with a phenotype
Resource: http://www.informatics.jax.org/

Genes (21):
Asns, Auts2, Braf, Camk2a, Ccdc88a, Crebbp, Dcaf11, Dipk1c, Foxo6, Il6, Itm2b, Kif17, Kl, Mecp2, Arc, Npy2r, Pcdh9, Slc6a8, Sorbs2, Tafa2, Ywhaz
